Gene list: Carotid Atherosclerosis
Species: Homo sapiens
Database: Enrichr library GeDiPNet 2023
Set type: genes associated with a disease
Resource: http://gedipnet.bicnirrh.res.in/

Genes (14):
- AGT (angiotensinogen)
- APOE (apolipoprotein E)
- CCL2 (C-C motif chemokine ligand 2)
- CD163 (CD163 molecule)
- CDKN2B-AS1 (CDKN2B and CDKN2A antisense cis and trans regulatory RNA 1)
- CFDP1 (chromatin remodeling protein CFDP1)
- FASLG (Fas ligand)
- GSTP1 (glutathione S-transferase pi 1)
- HMOX1 (heme oxygenase 1)
- MRAS (muscle RAS oncogene homolog)
- PLAU (plasminogen activator, urokinase)
- PODXL (podocalyxin like)
- SMARCA4 (SWI/SNF related BAF chromatin remodeling complex subunit ATPase 4)
- TP53 (tumor protein p53)
